PMC9528698-NIHMS1835045-supplement-Supp Table 44 19.xlsx-TTN control-Gene TTN
Homo sapiens, Enrichr library Rummagene kinases

Study: PMC9528698
Set type: gene sets mined from supplementary tables of open-access papers
Resource: https://rummagene.com/

Genes (68):
- WASHC2C (WASH complex subunit 2C)
- SRGAP1 (SLIT-ROBO Rho GTPase activating protein 1)
- IFT46 (intraflagellar transport 46)
- ZDHHC14 (zDHHC palmitoyltransferase 14)
- ELMO1 (engulfment and cell motility 1)
- TXNIP (thioredoxin interacting protein)
- TSC22D3 (TSC22 domain family member 3)
- CPM (carboxypeptidase M)
- GALNT2 (polypeptide N-acetylgalactosaminyltransferase 2)
- RNF113A (ring finger protein 113A)
- ALOX15B (arachidonate 15-lipoxygenase type B)
- FMN1 (formin 1)
- NHSL1 (NHS like 1)
- ZFAND5 (zinc finger AN1-type containing 5)
- KCNMA1 (potassium calcium-activated channel subfamily M alpha 1)
- NPPA (natriuretic peptide A)
- CHPT1 (choline phosphotransferase 1)
- PDK4 (pyruvate dehydrogenase kinase 4)
- PRKCH (protein kinase C eta)
- SLC22A23 (solute carrier family 22 member 23)
- SRGAP2 (SLIT-ROBO Rho GTPase activating protein 2)
- CLEC4E (C-type lectin domain family 4 member E)
- TSPAN5 (tetraspanin 5)
- MS4A4E (membrane spanning 4-domains A4E)
- WASHC2A (WASH complex subunit 2A)
- MS4A6E (membrane spanning 4-domains A6E)
- RCSD1 (RCSD domain containing 1)
- NPAS3 (neuronal PAS domain protein 3)
- ABTB3 (ankyrin repeat and BTB domain containing 3)
- DLGAP2 (DLG associated protein 2)
- ST6GALNAC3 (ST6 N-acetylgalactosaminide alpha-2,6-sialyltransferase 3)
- CHIT1 (chitinase 1)
- MEGF9 (multiple EGF like domains 9)
- ZBTB16 (zinc finger and BTB domain containing 16)
- GABRB2 (gamma-aminobutyric acid type A receptor subunit beta2)
- PKP2 (plakophilin 2)
- SIRT5 (sirtuin 5)
- FAM117B (family with sequence similarity 117 member B)
- TCAP (titin-cap)
- PDE4D (phosphodiesterase 4D)
- TMC7 (transmembrane channel like 7)
- GARNL3 (GTPase activating Rap/RanGAP domain like 3)
- TFCP2L1 (transcription factor CP2 like 1)
- PDGFC (platelet derived growth factor C)
- WDR31 (WD repeat domain 31)
- LHFPL6 (LHFPL tetraspan subfamily member 6)
- KCNE1 (potassium voltage-gated channel subfamily E regulatory subunit 1)
- PER3 (period circadian regulator 3)
- MS4A4A (membrane spanning 4-domains A4A)
- CELF2 (CUGBP Elav-like family member 2)
- FKBP5 (FKBP prolyl isomerase 5)
- ABCA6 (ATP binding cassette subfamily A member 6)
- CSGALNACT1 (chondroitin sulfate N-acetylgalactosaminyltransferase 1)
- SMAP2 (small ArfGAP2)
- MYL2 (myosin light chain 2)
- PRKAR2B (protein kinase cAMP-dependent type II regulatory subunit beta)
- INSR (insulin receptor)
- FOXO3 (forkhead box O3)
- PDE3B (phosphodiesterase 3B)
- MB (myoglobin)
- PSTPIP2 (proline-serine-threonine phosphatase interacting protein 2)
- SPINDOC (spindlin interactor and repressor of chromatin binding)
- KIF13B (kinesin family member 13B)
- MS4A6A (membrane spanning 4-domains A6A)
- IGF1R (insulin like growth factor 1 receptor)
- C5 (complement C5)
- GRB10 (growth factor receptor bound protein 10)
- CA1 (carbonic anhydrase 1)
